# thiamine binding

Organism: Gallus gallus
Source: Gene Ontology annotations
Aspect: molecular function
Evidence codes: IEA electronic annotation

Binding to thiamine (vitamin B1), a water soluble vitamin present in fresh vegetables and meats, especially liver.

Genes annotated directly (1):
- TPK1 (thiamin pyrophosphokinase 1): enables, IEA

Identifier: GO:0030975
Synonyms: thiamin binding; vitamin B1 binding
Parent terms: is a vitamin binding; is a cation binding; is a alcohol binding; is a heterocyclic compound binding; is a sulfur compound binding
